# Tbx5

Organism: Mus musculus
Source: miEAA, miRTarBase mature

microRNAs (7):
- mmu-miR-330-5p
- mmu-miR-760-5p
- mmu-miR-326-3p
- mmu-miR-3473c
- mmu-miR-3971
- mmu-miR-34b-3p
- mmu-miR-1894-5p
